Organism: Homo sapiens
Source: Human Phenotype Ontology gene annotations
Further genes annotated only to more specific terms: 628

Genes with this phenotype in their diseases (4):
- GSN (gelsolin): AGel amyloidosis (ORPHA:85448, occasional)
- STRA6 (signaling receptor and transporter of retinol STRA6): Matthew-Wood syndrome (ORPHA:2470, occasional)
- WNT7B (Wnt family member 7B): Matthew-Wood syndrome (ORPHA:2470, occasional)
- ZNF699 (zinc finger protein 699): DEGCAGS syndrome (OMIM:619488, 1/13)

Phenotype: Abnormal spleen morphology
Any anomaly of the structure of the spleen.
Identifier: HP:0025408
Parent terms: is a Abnormality of the spleen
Child terms with annotated genes: Splenomegaly (509); Supernumerary spleens (110); Aplasia/Hypoplasia of the spleen (104); Ectopia of the spleen (1); Splenic rupture (6); Multilobulated spleen (1); Splenic cyst (3); Splenopancreatic fusion (1); Splenic infarction (8)
